Set: K5
Species: Homo sapiens
Database: Harmonizome dataset COSMIC Cell Line Gene Mutation Profiles
Set type: cell line
Association: gene-cell line associations by mutation of gene in cell line
Measurement: gene mutation by data aggregation

Genes (405):
GLG1, KANK4, CIMIP2B, GOLIM4, TMPRSS15, IL20, PIK3R4, IRX5, DRG2, TYW3, ZDHHC23, PCDH20, CLCN1, SCGB1A1, CFAP57, RTEL1, TAAR1, PPP2R1B, DIS3L, SIRT2, SPRYD3, PIWIL1, PCDHB2, KDM4C, SLC22A2,
CNOT6L, ADAM2, ZCCHC3, ACYP1, KRTAP9-9, CALR, MFSD2B, UGT1A10, FOXD2, ROCK1, MRGPRD, ATP7B, ATP23, HAGHL, MMRN2, ATR, WNT7A, ADGRE5, NAA16, MACF1, DNAH9, DLG2, PLXNA3, ADAM23, SERBP1,
CA10, PXDNL, CFAP43, SLC4A3, PLOD1, RILPL1, CALCOCO2, KIT, ADGRV1, SASH3, PIK3CA, PCDHGA1, SORBS2, CCDC74B, RELL2, RTL8C, TOP3B, CCDC85C, KANK2, NCKAP5L, CPSF1, PQBP1, SCAF8, PRUNE2, ATAD5,
HERC6, CLDN3, RNF128, NFKBIB, SMG1, AURKC, RGL3, AP3D1, DHX29, ICA1L, PUM3, TAS2R42, RANBP2, PTGER2, THBS4, ZNF28, ZNF224, TEP1, OR56A3, CACNG7, TNN, KRTAP1-3, TM9SF4, HSPA1L, PIGU,
DCP2, ZNF549, ZNF550, MIER1, KIAA1671, HPSE2, NPSR1, FASTKD1, RRN3, IL1B, AKR1D1, NOS3, RANBP6, BLTP1, FHIP1B, TIMD4, ARHGAP44, GCC2, BIN3, USP31, FCMR, FMO3, SLC13A1, PTPRZ1, TRAPPC1,
MAP3K10, NEDD4L, SLC26A1, SLC2A5, KLHL22, ZBBX, FAT3, SH3TC1, NDST2, PRC1, RTL1, TRIM26, TRIO, NFATC1, OR1L6, TRIM68, DIP2C, POLR2B, GABRB3, MPL, SHARPIN, DSG1, MAPK15, RGS12, AP5Z1,
TBCCD1, ZNF114, DNHD1, DNMT3B, PCNT, PNMA8A, NOL7, GRM4, PTPN12, PCDH15, MYBPHL, TXNIP, MRPL45, TTC9B, CCNT1, ZNF599, MYBPC1, GJB1, MEAK7, ILDR1, WWC2, SLC24A5, F8, PARP4, STEAP1B,
MUC16, HTR5A, NYNRIN, RFWD3, TCF7, OTOG, MUC17, LLGL1, USP9X, LCMT1, DNAJC11, KAT8, RLN1, SLCO1B7, CACNB1, GPR12, FBXO48, ATXN7, PIK3C2G, UGT2B28, NBEAL1, PCSK6, MMP17, TAS1R3, CBFA2T2,
RTP4, FXR2, SLX4, KPNB1, ERP27, DICER1, UCK1, MUC2, ZNF304, ABCC11, STON2, CRP, KIF16B, FBXO8, SLC9D1, EHMT1, LRP2, NOX4, ZNF234, VEGFA, CMTM1, POTEG, CD3D, CAPN15, NUAK2,
CAPS, AP4E1, CACHD1, ALPK2, ASPM, PRR11, LARP1B, ZNF148, ATP2B2, OR10AD1, KAZN, SANBR, RNF10, CSPP1, SETD2, FOXK1, ZNF574, ANKRD2, ZNF142, ANO5, FBXO25, RHOG, JSRP1, SLC17A8, FCGBP,
ATRX, FAM133B, WDR17, PCDHB7, ACBD3, ZNF222, UBA6, RPAP1, SIN3A, SORCS1, TACC2, ADAMTS18, PTP4A3, TTC7A, ADCY2, ADAMTSL2, NGDN, ZNF620, KRT40, KRT77, CSPG4, PPM1L, IFNAR2, RIPOR2, RAB33B,
JAKMIP1, CCNF, TBXAS1, LAP3, WDR24, MST1R, MYO3B, IDH2, FCHO1, EEF1D, PATJ, NEFH, LRPPRC, TYK2, CCDC39, SNX14, CXADR, IGHMBP2, MACC1, SIGLEC16, CPAP, NEB, RAD9B, DYRK1A, ZMYM2,
FRAS1, PAPLN, NUDCD2, GLRA4, SHMT2, CASKIN1, KREMEN1, MFF, BRAF, FSCB, ZNF845, L1TD1, FN1, SAMD9, CASP3, MGAM, TMTC2, EEA1, STING1, DMKN, TTF1, POM121L3P, PRR14, ASXL3, SERPINA6,
EEF1G, TMEM132C, KLHL34, TCN2, ABCC5, TRPV1, TREH, MAP2, CSMD1, TSPAN19, CREBBP, SLF1, PCK2, SHOX2, LAMA5, RBP3, CYTH2, RYR1, CHRNA7, TFB1M, CACNA1C, SCN9A, TNIP3, CCT4, MS4A6A,
AMER2, SERPINA5, POLR3GL, CACNA2D4, CHD4, BCL11B, WDR11, EPS15, MLXIP, PCDHA3, ARHGAP35, TLR8, ABCD4, DLG5, SP7, RCE1, SON, COL22A1, PSMD3, ERCC8, KLHDC4, CCDC15, ZNF487, GRIN2C, TRIM16,
SLC25A37, YIF1B, DNAJC13, PNPLA5, TCEA1, LAMA4, CPT1A, CPPED1, GOLGA8IP, KIR3DL3, SPG21, EFCAB6, PCDHGA5, LRG1, PEX3, SIPA1L1, DLL1, SPTBN5, PLEKHA8, NOVA1, GUCY2D, VPS13C, TMEM126B, SIPA1L3, P3H3,
VIRMA, ASTE1, POU2F3, ZNF609, SYT17
